Organism: Homo sapiens
Source: Enrichr library PheWeb 2019
Set type: genes mapped to variants associated with a trait
Resource: http://pheweb.sph.umich.edu/

Genes (20):
ABHD4 AC003101.1 AC016722.1 ACTN1 ADAM18 BCHE CCNJL COPS8 DHX35 IRS1 LINGO2 MSH6 PRPS2 RAB6B RBM38 SHISA6 SLC7A5 SLU7 SPOCK3 ZNF98

Set: Varicose veins of lower extremity, symptomtic
